Organism: Rattus norvegicus
Source: Gene Ontology annotations
Aspect: biological process
Evidence codes: IBA biological aspect of ancestor; IDA direct assay; IEA electronic annotation; ISO sequence orthology; ISS sequence or structural similarity

Genes annotated directly (4):
- Foxp3 (forkhead box P3): acts upstream of or within, ISO | involved in, ISO
- Mir181c (microRNA 181c): acts upstream of, IDA (occurs in colon) PMID:31172560; ISO
- Sftpd (surfactant protein D): involved in, IDA PMID:9794387
- Vsig4 (V-set and immunoglobulin domain containing 4): acts upstream of or within, ISO | involved in, IEA; IBA

Genes annotated directly: acts upstream of or within, ISO (6):
Il20rb, Lag3, Cd276, Gata3, Nod2, Ceacam1

Genes annotated directly: involved in, ISO (10):
- Gbp1 (guanylate binding protein 1)
- Gpr174 (G protein-coupled receptor 174)
- Hdac7 (histone deacetylase 7)
- Kat5 (lysine acetyltransferase 5)
- Nr1h4 (nuclear receptor subfamily 1, group H, member 4)
- Laptm5 (lysosomal protein transmembrane 5)
- Xcl1 (X-C motif chemokine ligand 1)
- Ptprc (protein tyrosine phosphatase, receptor type, C)
- Lilrb4 (leukocyte immunoglobulin like receptor B4)
- Havcr2 (hepatitis A virus cellular receptor 2)

Genes annotated directly: involved in, IEA; ISO (4):
Prnp Nav3 Tbx21 Tnfaip3

Genes annotated directly: involved in, ISS; ISO (4):
- Cd34 (CD34 molecule)
- Homer2 (homer scaffold protein 2)
- Homer3 (homer scaffold protein 3)
- Zfp36 (zinc finger protein 36)

GO term: negative regulation of interleukin-2 production
Any process that stops, prevents, or reduces the frequency, rate, or extent of interleukin-2 production.
Identifier: GO:0032703
Synonyms: down regulation of interleukin-2 production; down-regulation of interleukin-2 production; downregulation of interleukin-2 production; negative regulation of IL-2 production
Parent terms: is a negative regulation of cytokine production; is a regulation of interleukin-2 production
Regulates: negatively regulates interleukin-2 production
